cellular response to heat
Candidozyma auris, Gene Ontology annotations

Any process that results in a change in state or activity of a cell (in terms of movement, secretion, enzyme production, gene expression, etc.) as a result of a heat stimulus, a temperature stimulus above the optimal temperature for that organism.

Identifier: GO:0034605
Synonyms: cellular response to heat stress
Parent terms: is a response to heat; is a cellular response to stress
Aspect: biological process
Evidence codes: IEA electronic annotation; IMP mutant phenotype

Genes annotated directly (2):
- CYR1 (adenylate cyclase): acts upstream of or within, IMP PMID:37671881
- B9J08_005368: acts upstream of or within, IEA
